# Secretory meningioma

Organism: Homo sapiens
Source: Enrichr library DisGeNET
Set type: genes associated with a disease
Resource: https://www.disgenet.org

Genes (15):
- AKT1 (AKT serine/threonine kinase 1)
- ALAD (aminolevulinate dehydratase)
- BAP1 (BRCA1 associated deubiquitinase 1)
- CST3 (cystatin C)
- CSTB (cystatin B)
- CTSL (cathepsin L)
- FN1 (fibronectin 1)
- HES1 (hes family bHLH transcription factor 1)
- KLF4 (KLF transcription factor 4)
- MLLT10 (MLLT10 histone lysine methyltransferase DOT1L cofactor)
- NF2 (NF2, moesin-ezrin-radixin like (MERLIN) tumor suppressor)
- PGR (progesterone receptor)
- PTEN (phosphatase and tensin homolog)
- SMO (smoothened, frizzled class receptor)
- TRAF7 (TNF receptor associated factor 7)
